Organism: Arabidopsis thaliana
Source: Plant Cistrome DAP-seq (O'Malley et al. 2016)
Assay: DAP-seq on native, methylated leaf genomic DNA
Peaks: 176
Target rule: peak summit from 1,000 bp upstream to 200 bp downstream of the gene start

Genes with a peak near their start (27):
AT3G22050, GRI, DAR4, RNS2, AT4G11580, RKD3, AT3G42550, AT5G10340, ARAD1, AT3G42725, AT1G71000, AT4G11590, AT2G01422, AT2G08986, AT2G01023, AT5G18380, AT3G46650, AAP1, DOF1, AT5G57290, AT2G01010, PIN4, CYP81D7, AT1G60690, AT3G41979,
AT2G16005, RAB18

Regulon: AT5G58620 binding targets
Family: C3H
Product: zinc finger (CCCH-type) family protein
GEO sample: GSM1925266
